Gene list: positive regulation of cholesterol efflux
Species: Homo sapiens
Database: Harmonizome dataset GO Biological Process Annotations 2025
Description: Any process that increases the frequency, rate or extent of cholesterol efflux. Cholesterol efflux is the directed movement of cholesterol, cholest-5-en-3-beta-ol, out of a cell or organelle. (Gene Ontology, GO_0010875)
Link: http://amigo.geneontology.org/amigo/term/GO:0010875
Set type: biological process
Association: gene-biological process associations from curated gene annotations
Measurement: association by literature curation

Genes (23):
- EEPD1 (endonuclease/exonuclease/phosphatase family domain containing 1)
- PON1 (paraoxonase 1)
- ZDHHC8 (zDHHC palmitoyltransferase 8)
- CES1 (carboxylesterase 1)
- ABCA7 (ATP binding cassette subfamily A member 7)
- SIRT1 (sirtuin 1)
- GPS2 (G protein pathway suppressor 2)
- NFKB1 (nuclear factor kappa B subunit 1)
- NR1H3 (nuclear receptor subfamily 1 group H member 3)
- ABCA3 (ATP binding cassette subfamily A member 3)
- C1D (C1D nuclear receptor corepressor)
- TREM2 (triggering receptor expressed on myeloid cells 2)
- NR1H2 (nuclear receptor subfamily 1 group H member 2)
- PLTP (phospholipid transfer protein)
- ADIPOQ (adiponectin, C1Q and collagen domain containing)
- ABCA8 (ATP binding cassette subfamily A member 8)
- PTCH1 (patched 1)
- APOA1 (apolipoprotein A1)
- PPARG (peroxisome proliferator activated receptor gamma)
- ABCA12 (ATP binding cassette subfamily A member 12)
- APOE (apolipoprotein E)
- CAV1 (caveolin 1)
- RXRA (retinoid X receptor alpha)
